GO term: microtubule severing
Species: Drosophila melanogaster
Database: Gene Ontology annotations
Description: The process in which a microtubule is broken down into smaller segments. Severing enzymes remove dimers from the middle of the filament to create new ends, unlike depolymerizing kinesins that use ATP to uncap microtubules at their ends.
Identifier: GO:0051013
Parent terms: is a microtubule cytoskeleton organization
Aspect: biological process
Evidence codes: IBA biological aspect of ancestor; IDA direct assay; IEA electronic annotation; IMP mutant phenotype

Genes annotated directly (6):
- CG10793 (uncharacterized protein): involved in, IBA
- Fign (Fidgetin): involved in, IMP PMID:17452528; IBA; IEA
- kat-60L1 (katanin p60-like 1): involved in, IDA PMID:33263729; IEA; IBA
- Kat60 (Katanin 60): involved in, IMP PMID:17452528; IDA PMID:21378981; IMP PMID:25886649; IEA; 1 more
- kat80 (katanin 80): involved in, IEA
- spas (spastin): involved in, IMP PMID:17452528; IMP PMID:18202664; IDA PMID:30837315; IBA; 1 more
